Organism: Homo sapiens
Source: Enrichr library Rare Diseases AutoRIF ARCHS4 Predictions
Set type: genes associated with a disease
Resource: https://amp.pharm.mssm.edu/geneshot/

Genes (200):
ABCG8, ACSM5, ADH1A, ADH6, AFM, AGXT, AHCY, AKR1C4, ALB, ALDH4A1, ALYREF, AMBP, ANG, ANGPTL3, APOA5, APOC1, APOC4-APOC2, APOH, ARHGAP11A, ASGR2, ATAD2, ATAD3A, AURKB, BAAT, BUB1,
BUB1B, C1QBP, C3P1, C4BPA, C8A, C8B, CAD, CCNA2, CCNF, CCT3, CCT5, CCT6A, CCT7, CDC20, CDC25A, CDC45, CDC6, CDCA5, CDT1, CFHR5, CHAF1A, CPB2, CSE1L, CTPS1, CYP2C8,
CYP2C9, CYP4A11, CYP8B1, DARS2, DDX11, DDX54, DHX37, DPYS, E2F1, EIF3B, EIF5A, ESPL1, EXO1, F11, F12, F2, F7, F9, FANCI, FEN1, FGB, FGL1, FOXM1, FTCD, GART,
GCN1, GYS2, HAO1, HASPIN, HEATR1, HNRNPAB, HNRNPF, HPD, HPR, HPX, HSD17B6, HSPD1, IMPDH2, INCENP, INHBC, IPO4, ITIH1, ITIH3, ITIH4, KHSRP, KIF22, KIF23, KIF2C, KIFC1, KNG1,
LIG1, LMNB1, LMNB2, LONP1, LRRC59, MAT1A, MBL2, MCM2, MCM3, MCM4, MCM5, MCM7, MRPL12, MRPL37, MST1, MTHFD1, MTND4P20, MYBBP1A, MYBL2, NCAPD2, NCAPD3, NCAPG, NCAPG2, NCAPH, NDC1,
NME2, NOP14, NUP188, NUP205, ORC1, ORM1, ORM2, PA2G4, PAH, PAICS, PARP1, PCK2, PES1, PFAS, PHB1, PKMYT1, PLG, PLK1, PLK4, POLD1, PON1, PPM1G, PRC1, PRKDC, PROC,
PRODH2, PTBP1, RAD54L, RANBP1, RCC1, RCC2, RFC3, RFWD3, RP4-608O15.3, RRM1, RRM2, SAA4, SERBP1, SERPINA4, SERPINC1, SERPIND1, SERPINF2, SF3B3, SHMT1, SHMT2, SLC22A1, SLC22A7, SLC25A10, SLC2A2, SLC38A3,
SLC39A14, SLCO1B1, SMC4, SMPD4, SNRPA, SNRPB, SPAG5, SSRP1, THOP1, TICRR, TK1, TMPO, TPX2, TRAP1, TRIM28, TUFM, TYMS, UGT1A4, UGT2B10, UGT2B7, VARS1, VTN, WDR4, WDR5, ZWINT

Gene list: Mutagen sensitivity
